# Skeletal Muscle Endomysial Fibrosis MP:0009420

Organism: Mus musculus
Source: Enrichr library MGI Mammalian Phenotype Level 4 2024
Set type: genes associated with a phenotype
Resource: http://www.informatics.jax.org/

Genes (9):
Col6a1, Dysf, Stim1, Large1, THUMPD3-AS1, Dmd, Vcp, Des, Lama2
